Organism: Homo sapiens
Source: ChEA3 tissue library, prostate
Content: genes co-expressed with the factor in samples of this tissue

Co-expressed genes (300):
KMT2A, CHD9, BOD1L1, MYO9A, KANSL1, BAZ2B, ANKRD12, YLPM1, ALMS1, TNRC6B, ATF7IP, TRIP11, RP11-274B21.1, NCOR1, KMT2E, HELZ, ASH1L, TNRC6A, ANKRD36, ZNF407, KMT2C, ATXN2, TNRC6C, BLTP1, ZNF37BP,
ZNF37A, LRRC37A2, GOLGB1, SETD2, MRTFB, ZNF292, SMG1, SETBP1, UBN2, TET2, USP34, PLEKHA5, GOLGA4, CPLANE1, LRCH3, MGA, PHC3, RSF1, CHD2, ARL17B, HERC2P9, ANKRD36B, USF3, REV3L, FBXL20,
EP300, NFAT5, LRRC37A3, CHD6, MBD5, ATM, ATRX, NOPCHAP1, KAT6A, GCC2, SMAD2, CFLAR, AHI1, CATSPER2, ZNF814, CREBBP, GPATCH8, INO80D, RBM33, ZNF333, NKTR, BRD10, REL, ZNF493, ZNF236,
N4BP2L2, GPATCH2L, HERC1, RBM28, EP400P1, MACF1, ARID1B, RPAP2, UACA, HOOK3, ZKSCAN8, VPS53, LRCH1, SHPRH, CENPC, RALGAPA1, FAM241A, UTRN, MPDZ, ZNF506, CCDC66, TTC3, NPIPB4, ZC3H14, SBF2,
ABCA5, ATAD2B, EFCAB13, ZNF483, ZNF280D, TSHZ2, ATXN3, NRDE2, ANKRD17, TP53BP1, POLR2J3, CDK12, NIPBL, RSKR, LPP, RP11-124L9.2, SMG1P1, NFIB, AFF1, HLA-DQA1, MDM4, ARID4A, VPS13C, RORA, ZNF611,
ZNF141, MPV17L, CEP290, AKAP13, ATG2B, BIRC6, NEDD4, AGO3, BCAS3, ZNF562, ZNF808, CCDC144BP, CEP95, SON, SYNE2, ZSCAN30, DMTF1, NPIPB5, ZNF445, MTRFR, JMJD1C, ZNF621, ATXN7L1, ZNF462, ENOSF1,
SPDYE16, ZNF431, CRYBG3, PARD3B, ERC1, ZNF224, FARP1, ZNF586, FRK, ZNF587, ATP9B, TBCK, WDFY3, AC073333.1, RNF213, INTU, ZFP14, CCDC125, MIPOL1, CSPG4P12, EFHC1, FAM120B, C2CD3, SCAF11, RC3H1,
MED13L, NBPF9, ZNF609, OPHN1, CDKL5, RGPD6, TIGD1, ZNF704, PHF3, ZNF549, PRRC2C, ZNF160, ZNF264, TRIM38, CCDC122, SECISBP2, FSIP2, CA5B, RUFY3, SMG1P3, TUT4, CEP112, UTY, TET1, ABCA6,
ZNF891, AAK1, MTMR10, BRAF, PEAK1, SCAPER, FMN1, NHLRC2, TCAF2, CC2D2A, MON2, NBPF19, SLFN12L, SFT2D2, POU2F1, NPHP3, KIAA1328, NF1, CCSER1, NBEA, PATJ, POU5F2, LRRC37B, ZNF557, B4GALNT2,
ZBTB20, HELB, ZNF782, TEX9, SFSWAP, MAPKAPK5, ATXN7, DDHD1, ZNF841, KATNAL2, ZNF594, TCF4, FNBP4, MLH3, TVP23C, DAAM1, RP11-437B10.1, FGF13, GTF2IRD2, USP49, ZBTB25, PHACTR2, ZNF33A, ACOT11, TACC1,
PIEZO2, EPC1, ZNF83, SENP6, ZNF587B, NOTCH2NLA, BRWD1, UBAP1L, KPNA5, ZKSCAN1, GARRE1, CLEC16A, VPS13D, ZNF439, RP11-188C12.2, ARL17A, RGPD8, SYNRG, RNF169, WTIP, THADA, ERVW-1, CRYBB2P1, ARID5B, CLEC2D,
ABCA9, PCLO, XAF1, HIPK2, ARID2, CGNL1, PNISR, RGPD5, ZNF667, FRMD4A, NCOA6, KLRD1, PPP1R12A, NFX1, SETD5, ZNF417, ZNF382, PCF11, BCLAF3, RUFY2, FAM47E, GOLGA2P5, GSDMB, MLLT10, ASTN2

Transcription factor: BPTF (bromodomain PHD finger transcription factor)
